PATZ1 (POZ/BTB and AT hook containing zinc finger 1) (part 2 of 3)
Homo sapiens, GTRD 20.06

Method: at least one ChIP-seq meta-cluster of the factor in the promoter, -1000 to +100 bp from the transcription start site

Bound genes, continued:
TPBG ATG16L2 DYNC1I1 COIL GPATCH2L HECA DPYSL4 ENSG00000274605 TLCD1 SYF2 TAB2 TMLHE BRWD1 TACO1 CCNT1 SETD6 TCF19 MRPL40 PIMREG KCNG3 MGRN1 NMNAT3 CRAT RAB5IF GPN3
ENSG00000256500 PML GALNT10 SEC14L1 MAN1A2 HOTAIRM1 POLR2H S100A11 GABARAPL1 ENTPD1-AS1 MKNK2 RNF150 EFNA3 MANBAL AC011498.1 NNT PLCH1 ARHGAP26 PRDM10 ENSG00000272679 ITPR2 APPBP2 IL6ST ALDOA MAN2A2
DLG1-AS1 SAMD4B MYLIP MSRB2 STN1 PMEL TMEM263 LONRF1 AP000894.4 ENSG00000257488 ALDH7A1 CLCN6 DAZAP1 AURKAIP1 RBMS1 PAWRP1 PIM1 LSM11 RELA CARMIL1 KLHDC2 ENSG00000224311 TAF8 GRB7 PRKACB
AL135905.1 ZNF211 FBXO38 CEP83-DT RNU7-27P C19orf12 C6orf62 JARID2 GPX4 MAMSTR KDM6B ENSG00000280331 VRTN PKMYT1 RCN1 MRPL55 CCDC90B ADGRG1 HIVEP3 E2F3 STOX1 JPH1 BEX2 GPR160 SH3GLB2
KIF20B ENSG00000225938 ICAM3 IFT38 CLPSL2 MIR1302-3 TOGARAM1 KAT6A LINC02356 ENSG00000270562 PPP4R3A ZNF704 AC103724.3 ZBTB11-AS1 LOC127814295 ENSG00000226864 CYP46A1 SENP2 SRRM2-AS1 LOC124903398 GNG12 ACADM GOPC SIRAL2 SNORD12
UBE3C COX14 ENSG00000228327 FZD8 ENSG00000263212 ASIC1 ARL16 UHRF1 WASF3 HMGN2 SH3BP1 CCDC86 RPLP2 AL442128.2 ADNP TTC21A SPRYD4 NTPCR GNB2 LINC01144 SUSD6 ZBTB37 MBD6 LRRC40 SYP
PITPNM1 AHCY C1orf74 PTPN14 ATG2A SNED1 SNORD12B C1QL1 ZFAND6 CCL4 ENO1 MDK LOC101929269 MGAT4B ENSG00000205534 ENSG00000277502 DHFR DAPK2 ATP5MF ENSG00000198211 C1orf21-DT IQCK LINC02202 FAM86JP ZFP36
SLC16A6 DACH1 MRPS34 ZNF674 WASHC2A AL358781.1 AC005614.1 FBXO34-AS1 ENSG00000275646 BAZ2B RNF170 ING3 INTS10 NR2E1 LRFN4 GNAI1 LCN15 KLF7 AGAP2-AS1 ZNF292 ENSG00000260403 IKZF4 GEMIN4 NCAPD2 DESI1
BHLHE40-AS1 ENSG00000224043 IQGAP3 CSNK1E WDFY3-AS2 ENSG00000267475 PGM5 ATG13 ENSG00000186301 AC068473.5 EEF1G FRAS1 LINC02166 TAB3 SMPD3 FGF22 BNIP1 POLG-DT GPHN ENSG00000257808 KRT17 HNRNPK RHPN1-AS1 CAP1P2 AP001062.2
WDR89 MAP1LC3B GJC1 PARP11 UBE2E3 NUP58 PAK4 PDCD10 USP27X-DT ACTG1 NRDE2 TIPIN TRIM65 SH2B3 SFRP4 CDC27 FNBP1 TTLL4 AC007834.1 MOCS2-DT VWA7 RNF213 MICAL1 GTF2IP4 DLL4
RPS4X AP1S2 TAFA4 ZNF213 JAG1 JPX CFAP210 LNX2 PMP22 PARP8 CHEK2 MYO1B LTA4H MCTS1 MNAT1 SNX27 SLC30A7 MAP1B LRRC49 HLA-L C1GALT1C1L ENSG00000258777 RPSAP31 ZBED8L FLT3LG
C19orf25 PSMD4 MCPH1-DT ENSG00000265008 XRCC2 RNF187 AL355001.2 C10orf88 HMGN3 ENSG00000260729 STAG3L3 LRRN2 MAFF NEUROG2-AS1 ZNF574 TPD52 IRGQ FNDC11 ZMYM5 CDKL3 AC010913.1 TMEM62 ARNT2 UPP2 CRYM
ENSG00000248275 LOC124903670 ZNF280D LIMS1 ZMIZ2 TEX22 NT5DC3 Z98752.4 TXNL1 HMGB2 PLXNB2 P4HA1 XPOT FAAH GEM UBXN4 SETD1A RNF7 CCDC57 THAP12 ENSG00000215790 SNORD13 KMT2A ZNF540 UBE2O
LYAR UBL3 ETV5 SLC30A10 CHILL1 SYNCRIP GRM8 SPATA2L IL10RA NRN1L ENSG00000273961 XXYLT1 CEMIP ST3GAL5 SIAH1 DDX1 RNF141 GPAA1 PAFAH1B3 ENSG00000273724 ENSG00000255568 BUD13-DT SLC27A4 MTCO3P12 HDGFL3
ENSG00000281126 RUSC2 CCNI NADK RNF182 RPS17 NAT9 ATF3 CORO7-PAM16 SH2B2 IDH3A ABCA3 HOXA1 RPRM MAFB UBAC2 SGK1 AARS1 UBE2T PICART1 PATZ1 RHBDF1 FIZ1 AC142472.1 MARK3
TNFRSF11A BUB1B KDM3A ZFP69B ENTREP2 PLEKHO2 FAM193A PLAUR LINC02381 SNRPD2 ST6GALNAC2 CCDC18 IGSF3 EXOC7 KAT6B ENSG00000176700 PKIG SUB1 WBP11 EIF4E1B LOC101928796 BDNF THG1L PEAK1 EIF5A
SLC22A4 ADGRB1 RDM1P5 DPY19L3-DT ECPAS LINC01132 YPEL4 LINC01635 PTPRD ZNRF1 PBX4 CDK9 CHMP4C R3HDM2 CYC1 ABCC3 POLDIP2 CASZ1 PRKAG1 HAUS5 AC025262.1 ALDH1A2 FAM8A1 AC010997.5 TMED5
MAST4 CABP1 PPP4R1 LYST ZDHHC23 DNAJB12 CCNF NDUFS6 PIGO-AS1 ENSG00000269476 ABRAXAS1 TRAPPC13 AC093904.1 AL356859.1 PPIL6 ZCWPW1 C10orf88B NTN1 CFAP410 NEIL2 ADAM17 SH3GL2 HYI TFPT MIR5188
AC110285.5 HLCS SLC23A2 VEGFA ABHD10 ENSG00000248101 TRCR1 ERC2 NLE1 IMPDH2 AK2 ENSG00000214369 ADCY6 KIAA1143 TBC1D14 AC245014.3 NUBPL SBDSP1 ENSG00000249262 SERTAD2 PCDH9 CPSF6 APH1B PSME3IP1 FBLL1
IL17RC MRPL54 FBXO34 TMEM11 PCBD2 MRPL20-AS1 GLTP CFAP263 GRHL1 FAM131B-AS2 BOLA3-DT SYCN CCNJ AC007563.2 GAS7 AGFG2 SPNS2 KIRREL1 CCDC167 RNF217 WDR81 PDXDC2P-NPIPB14P PIK3CA-DT ADRB1 RPL6
TGFB1 PHF23 CCDC146 CLUH SHC1 UNKL AC026458.2 ILF3-DT GALNT9 SLC4A8 ZNF438 CHMP3 STAT6 RELB NBPF25P CREG2 AC010201.1 ZMYND19 AC133550.3 MSRB1 EGFR IDH1-AS1 RRP12 TMEM30A-DT CDKN1B
ARPC5 CARD10 FPGT-TNNI3K CHRNA7 VPS37B ZNF562 TXNL4A ADHFE1 SRP14-DT DRG2 ABTB3 XYLB ENSG00000241990 RNF103-CHMP3 GDF5 ENSG00000170919 MRPL48 ARRB2 KCTD18 GFM2 H2AC20 ADAP1 ATG4D SLC35E4 AC008667.3
NXN LINC00857 SUGCT PHACTR4 AC009163.6 COL21A1 USP34-DT TST TBC1D5 SUCLG2 SPC24 TMEM170A DYNLT1 ISYNA1 LYPLA2 SLC25A44 STK11 UBFD1 PXMP2 ENSG00000279692 UBE3A AC010654.1 ENSG00000255517 CYP20A1 ENSG00000253603
B3GNT2 NBEAL1 OTUB2 SH2D3A HAUS1 AL023806.1 TRMU CNOT6L CCDC192 U2AF1L4 PDK1 RXYLT1 ING2 RAD23B WDR43 AC132872.1 LRWD1 AC018653.3 CIB2 ENSG00000236021 RYR2 PSMD3 REX1BD DNPEP-AS1 HK2-DT
ENSG00000256377 TASOR2 RPL26 TTC14-DT ZNF395 RTF1 ARHGEF7 TBXAS1 ZYG11B LONP2 CUEDC1 SMPD2 DECR2 CLU TENT5C DPM3 GABBR1 SSBP4 MAP7-AS1 ENSG00000141858 RRM2 CD59 GCA LAMB2 SNX11
CEP85 OSBPL3 NLGN1 ITGB1 ABHD14B LOC124902280 WDR1 IPMK AC010271.2 ABHD14A-ACY1 MOCS2 ENSG00000231909 HSPB1 FRS3 PHF14 ERBB3 ENSG00000264538 TTYH2 NEBL STRADA ME1 B4GALT6 LINC01569 TCEANC SMIM7
TUBA1C MIR153-1 HIRIP3 KLHL27 CIB1 PPIL4 TSPAN3 C6orf58 TUNAR ENSG00000188002 TFDP2 RAD50 ENSG00000260774 LINC01844 ZBTB38 AC242426.2 AC145285.6 ACOT7 ZNF79 TPM1 AL136301.1 MIR5696 DNAJC9-AS1 CPLX1 PALM2
FAM86GP BAG5 YWHAZ POFUT4 CDK2AP1 HNRNPL ENSG00000235280 NID1 EFL1 VPS37A ENSG00000238132 EZR BRF1 ENSG00000267737 MTMR1 UBE2W PSME4 TGFBR3 COMMD3-BMI1 KDSR CDR2 PPP1R11 OIP5 HIRA SMPD4
DPY19L2P2 LYPD3 NOP16 ADK CDC26 ADGRV1 CPLANE1 AL133551.1 CRYBG1 PAFAH1B1 GRIP1 ACVR1 DENND2C PLXNA4 PRMT2 AL360182.2 AC015849.2 ARHGAP33 DHPS FAM184A CRYL1 TEX9 LOC124904695 SMARCA4 KMT2E
ENSG00000253477 GCHFR CNTNAP2 DNA2 RIMKLB NCOA5 C9orf43 BOLA1 CAPZB PJVK PRELID2 ALG6 DCAF12 NACA CIP2A TRIM5 AP001267.2 ARHGEF9 ENDOV ZNF664 B4GAT1-DT ZZZ3 TCP11L2 AL121578.3 GFRA1
SSBP3 EMSY-DT PRDM2 TMEM63A HIC1 COPS2 SPOCK2 ANKRD50 CCDC85C SENP6 SCLY MGAT5B ENSG00000271576 NR1H3 HDDC2 HOXC13 TNKS SRD5A1 CARNMT1 ENSG00000277444 ZER1 DNAJC25-GNG10 SMCO4 PRPS1 ZNF596
ACTG1P25 MBOAT1 HOXA5 PSD MIR23A TESMIN CDADC1 AP003174.1 FOSB HOXC5 HBS1L HEXA-AS1 ULK4 HLA-B ENSG00000166272 CHD4 WSB1 TUBB4A GMPR TTL POGLUT3 UBC SOS2 ENSG00000277830 ZBTB14
ENSG00000232480 RFPL2 ZNF652-AS1 PFKFB3-AS1 INO80C SLC16A5 TRAPPC10 SAMD11 TMEM223 ANKRD31 SKA3 KCNA6 TTC28-AS1 MT-TF GNA13 SYNGR2 MIR615 USP9X EXOC3 TRMT112 ZNF343 FENDRR PPP1CC RAB11FIP1 AL033528.2
MACIR CCDC40 ENSG00000231566 FMR1-AS1 NDUFB11 CFDP1 MMS22L SP6 RPL7L1P8 ARFIP1 ENSG00000234685 ENSG00000260493 SYMPK GTF3C2-AS2 PIN1-DT DNAJC3 SSTR2 RASSF1 METTL2A MRPS14 TMEM117 NFYA SRRD UNC13A LGALS8
AL583722.2 BCKDK AC110769.2 CDC34 RNF34 FAN1 PXDC1 ENSG00000244619 B4GALNT4 RAB33B-AS1 EDARADD EPOR DNAJB4 PDE4DIPP6 CTDNEP1 PUM1 C12orf75 UBE2Q2P1 WASF1 TGFBR3L TKFC DRG1 ZMPSTE24 RTEL1-TNFRSF6B VSNL1
LPAR3 ZNF747-DT RAB14 CNN3 HINT1 PRAG1 TMEM14C MDM2 PRRX2 PPA2 FKBP9 FOXRED2 DPY19L2P3 CHD3 ENTPD5 MCPH1 RRAGD GART ENSG00000223398 VCF1 SPART LTBP2 EXOSC7 ZNF3 SPATA13
SIRT2 PIK3AP1 PDE4DIP DTX3 ACTB AGPAT1 TP53BP2 ATP13A3 CASC11 FLVCR1-DT LAMTOR2 HOXA13 CDC42 IRS2 U62317.1 LINC00327 PRRT2 ULK3 EIF4H THUMPD3 LGR5 ENSG00000196826 ERLIN2 RPS2 ZNF860
HSPA5 NABP1 NFIB COA8 MPHOSPH8 ENSG00000261431 TK2 MZF1 PPP2R5C ZNF576 CARS2 ZNF358 GPATCH8 CRYBG2 WFDC3 C10orf67 RPL23AP82 COQ7-DT OSBPL11 NSMCE2 UEVLD ORMDL2 STRBP GNPDA1 ENSG00000229291
ENSG00000258633 ZNF555 HSP90AB1 POC5 MED14 AC104564.4 CHAC1 PNKP ZDHHC16 ZFYVE16 HNRNPA1 ERC1 HYAL3 EN2 IRAG1-AS1 PRR7 CYREN ZMYM3 ZNF687-AS1 MAPKAPK3 ST8SIA4 COG2 E2F5 HOXD1 TAT-AS1
HIF1A-AS3 ENO1-AS1 MIR6790 PRKG1 TENT5B CNIH3 CDKN2AIP AKT1 ATP5ME STRN3 SMPD4BP AJUBA ERICH1 FOXD1 ARL4D RAB34 CAP1 RN7SL774P AKAP8 TMC7 CKAP4 PDE4A ERAL1 CT66 APBB2
RSPH1-DT LARP1 AL357314.1 ZSCAN20 COMT LOC124907725 CDCA2 UFSP2 RNY3 TMEM161B PKN3 TXNDC5 ANXA2 CD99 PIGQ ENSG00000234688 NAP1L4 ACYP1 ECI1 CSPG5 SLC25A32 AD000671.3 HPF1 RGS14 ENSG00000215447
SH3D19 RPS19 ZFP36L1 CCDC169-SOHLH2 SCARA3 TIPE1 ENSG00000250061 POLR1G LGMN ZNF8-ERVK3-1 CRABP2 ENGASE ENSG00000271849 STRN4 TLX1NB PYGL ATF7IP2 PHC3 ENSG00000251161 PSMB10 MIMS2 P2RY2 IGF2BP1 LCP1 ZMYM4
ETHE1 VPS13A PFKFB4 CLCC1 FGF2 RBM14-RBM4 OGDH MED15 PTPRU ENSG00000223653 SMG1P1 LEMD2 ENSG00000215464 ENSG00000234336 RPL26L1-AS1 KIF2A WTAPP1 SPAG16 LINC01366 RHOBTB2 EXOG AGAP2 DANT2 ENSG00000256594 AC008763.1
AC010976.1 FMNL3 TUBGCP2 ENSG00000269961 NEURL2 DGKQ GFRA3 NDUFA10 ADRM1 PCOLCE C1QTNF6 DDX49 ATP7A AL449423.1 EPM2A DYNC2I1 GNB1L ENSG00000268230 SRXN1 EFHC1 MFSD12 SOX2-OT AL732292.2 NCAPG2 ENSG00000261487
GANAB AC135048.3 ZNF584 CLDN6 FNTA HSPA5-DT PLOD1 RNF215 ENSG00000266904 SHARPIN BCAP31 AL138831.2 PITPNB SRRM5 PSTK ZNF790-AS1 HS6ST1 SSTR5-AS1 SNAPC5 TUB PIK3R4 DUSP6 ENSG00000233797 TUBG1 AC016257.1
NTNG2 GALK1 AFTPH MEPCE GCNT2 ANKS1A SNORD42B FUZ HGSNAT ENSG00000171570 AC021242.3 RNF216P1 AC110285.6 AC005597.1 MTM1 SMG1P5 ENSG00000270136 ZNF747 ZFP69 PGP ATXN2L TRIM59 TXLNA SFSWAP DENND3
ENSG00000224505 AVL9 ARMC7 MAP3K21 ADD1 MRPL30 ARHGEF39 AL137856.1 SMAD2 OSR2 HEXA DOP1B ATP7B PCGF3-AS1 AL020996.1 CUTC LOC122526780 C21orf58 ENSG00000231294 CCT6B CALCOCO1 IKBKE HTATSF1 RMI1 R3HCC1
RGS12 CLIC1 EPB41L2 HMCN1 FCHO2 ENSG00000263809 RNF2 WASHC2FP ENSG00000259532 POMP LINC00662 MON2 KIAA1191 SLC25A45 MCM7 TMEM41B MYO1B-AS1 ENSG00000260148 RAD1 AGA HIPK3 CD70 LTN1 MICOS10 NEURL1B
TSPAN9 MIB2 PABPC1L SLC25A12 SRSF7 ZFAND2B STIMATE-MUSTN1 MIDEAS TTC39C-AS1 CBLL1 ANXA4 ADAMTSL5 DYRK1A AHRR ITGA5 MIR9-1HG DNAJC6 SGK3 NKIRAS2 NFKBIZ ENSG00000233547 TMEM200B FZD9 INO80D ENPP5
NDUFAB1 EIF2S1 ZNF579 ENSG00000270149 TRNAU1AP RASSF1-AS1 ENSG00000265257 HERC5 ENSG00000256155 VGLL4 ITGAV NAIF1 ENSG00000226747 LINC02210 SAT1 LRRCC1 SP7 FOXD3-AS1 USP47 LAMP1 DCBLD1 MYO5C LOC101927572 SAC3D1 CHDH
SERTAD4 ENSG00000271853 GRIN2C HTT ZNF691 PCSK5 FAH CRTC2 LINC01128 ACADS TNIP1 SNHG8 STARD13 GSK3B ENSG00000258186 ATXN10 SACK1E LRRC8C TOX4 ARPC4-TTLL3 MTIF2 EVI5L PELP1-DT CASTOR3P PNRC2
LINC02774 RAB10 PAN3 NUP43 MIR1258 ECHDC1 GRB2 MFSD6 SPCS1 ATG4A STK35 MCTP2 CUTA NTMT1 DUSP22 AL138762.1 SGSM3 LINC01229 DNAJB9 NOL4L KPNA2 FRMD4B ENSG00000257135 L3HYPDH STMN3
SETDB2 TTC9 FKBP4 PCNT EML6 DDX19B MRPS26 LIN7B TMEM14B-DT CEP128 CRTAP KPNB1 APC INTS5 RETREG2 GSTK1 SP3 STX16-NPEPL1 ZFPM2 GDPD5 MC1R MIR2113HG ANGPTL2 GNAI2 UHMK1
TUBB3 MAP3K7CL SNORA50C CCDC12 KIF7 PSAP H4C1 AP003068.1 PLPBP FAM3C PPP4R3B-DT RANBP10 LEPR MPI MATN1 ANO8 LINC00910 C17orf114 ATP4A BEGAIN USP2 ENSG00000277967 ENSG00000248503 PRSS27 DDB1
AQP6 RCAN1 METTL9 MYBL1 NEMP2 AP3S1 SLC35G1 PCYOX1 LRRC23 ISG15 MAPK1 DNAJC5 REV3L TFCP2 ANKRD40 MIR194-1 OLFML2B EP400P1 NUBP1 GRIK4 TRABD2B SKIC3 FKBP7 RAB11B B3GALNT2
SEPTIN3 ENSG00000233297 IDE LGALS3BP ADNP2 REXO1 TRIM69 ANAPC11 PSMD11 KDM5C PLEKHA3 RAB11FIP4 KCTD15 SLC38A10 THADA TBC1D2B PFKFB3 PDGFC SLC27A3 ENSG00000234350 ENSG00000250629 MARCHF6 FAM162A RAB2B IKZF5
ERF SMG6 SLC35A4 PPP2R2D AL022313.2 MLLT6 ENSG00000267334 PRKACA ZNF569 CLDN14-AS1 HERC1 HAP1 PRKCSH ENSG00000246095 MAP3K9 GTPBP2 MCOLN3 CERS5 MACO1 TTC17 SCN1B DCPH1 KATNAL1 ZNF106 ENSG00000230695
CCDC106 SERPINI1 NGRN ACTN4 CHMP4B SCN8A CDS1 HSD17B11 GFI1B DNAJC10 NCOA4 ODR4 SNORD59A RNF43 PPP1R9B RHOBTB2-AS1 ANKUB1 IL10RB AL139035.1 ING2-DT ELAVL2 GPT PPP1R3E TM4SF19-AS1 HAGLR
SLC43A2 CCDC85A TRIM41 BNIP3L TGOLN2 PRR36 ZYG11A BAZ1B CFLAR SEC61A1 GON4L LMAN2 ABCD1 FEZF1-AS1 STAC2 TRAK1 NBPF9 RN7SL2 TULP4 ABCB10 ENSG00000267278 LOC101928053 AC005486.1 FNDC5 MGMT
ELF2 KAT5 ENSG00000176912 AGRN NARF-AS2 MYPN POM121C ENTPD7 ZNF420 TGFB3 CCDC34 CHCHD10 TRIM32 PSMG1 RNF168 RARA DNAJC27 LINGO1 AL645608.7 SCTR-AS1 SRP14 TMPO ZFAND3 ZNF221 SLC39A9
FAM174C SPRY4 C1orf50 MIR200CHG MND1 RNF217-AS1 SPATS2L ZC3H12A ENSG00000164393 MTFR1L NUS1 IL17RB C11orf96 PRPF40B ENSG00000198948 ENSG00000225205 YPEL2 BCL2L2-PABPN1 ENDOU PIAS1 TTLL13 CD55 USP10 RASD2 ATP5MJ
OTUD7B NFE2L1 NUMBL WDR93 ENSG00000262481 AJ003147.1 CEP19 RAB1B ENSG00000255835 SIDT2 CHTF8 FOXG1 ENSG00000261884 PLK4 ADAP2 DUSP26 FAM13C ARG2 RAB3GAP1 SNF8 ELOVL4 SLC37A3 SYDE2 ENSG00000282996 ANG
WDR55 CD68 NQO2-AS1 LINC02043 LDAH TLCD3B DCAF8-DT ARL2BP TMEM37 ENSG00000274086 BCDIN3D-AS1 AMPH CHST10 NKAIN1 CCDC88B ENSG00000279901 FAM114A2 AL121759.2 NELFA ENSG00000224277 AL162412.1 AL162311.3 HCFC2 VMA12 ASGR1
FOXJ3 HIPK1 AKIRIN1 ZFAS1 THBS4 ARFGAP1 AANAT ENSG00000280734 PLBD2 PRRC2A BASP1 ENSG00000254670 FHDC1 EEF2 SVOP BCL2L1 MAPKAP1 RNF207 NUDT3 TMEM222 MBD3 FAM13B CBFB WLS AL357127.1
MIR4999 STX16 MEIS3 ANO6 VDAC2 TUBA1A TMEM14B AC087289.2 ENSG00000272081 PTPN4 CDV3 RGS3 GATA2 SLC9A7 ARHGEF12 CIRSR PLEKHH2 DCUN1D3 ZNF267 EMC3 USP2-AS1 ENSG00000225727 NFIX MPND PARP1
ENC1 CCDC92 RUSF1-DT DCLRE1B ENSG00000230021 VASP ENSG00000130703 ENSG00000218586 KCTD14 TSR1 XKR6 AC022509.3 ENSG00000258790 CAMKK1 L3MBTL3 GFRA2 PLIN3 COTL1 CHD7 USP14 ATP6AP1 NCOR2 RABEP1 YPEL5 LINC01664
TIMM50 UBA52 CITED1 MCOLN2 AC116025.2 EEF1AKMT2 SLC44A1 UBA6-DT TAF15 GNL2 FOXB1 LOC124900275 NEO1 THOC5 CD24 ENSG00000280311 CAMSAP1 CCNJL HACE1 SEC22A DACT1 RPL10P15 VPS54 C1orf56 ENSG00000249679
COA7 OSGIN1 NAA30 PPP1R14B DPY19L2 TMTC4 AACS CANT1 C17orf75 IPO8 NRGN PHF24 GLYCTK PIK3R3 SNORA24 HELZ LOC100507250 SAXO2 SNAPC2 AC004771.3 ARID5B BMI1 PCSK6 ENSG00000234494 NFATC4
TRIM31 LRRC8E H2BC5 FRS2 PIAS4 IDUA ENSG00000283580 CTNNB1 RAD51D CREBL2 MALT1-AS1 TMTC1 AC104564.3 RBL1 TMEM208 NOTCH2NLA ARB2A COQ6 AL109945.1 EVI5 WDR20 MIR3180-5 MAGI2 CPNE5 TXN2
SULF2 ATP5MK WDPCP KHDC1 DNAJC19 EXTL3-AS1 C11orf24 CAST MORC3 ENSG00000263963 FBXL17 STAG3L4 IGFBP2 TRAK2 MSANTD2-AS1 NKILA WIPI1 BMF DRC3 YTHDF2 EPS15 GLDC FASTK ENSG00000240063 NAA38
TK1 FAM76A DHCR24 ANKRD6 CYBRD1 CNOT3 GNAL CCDC9B TCEAL9 SMAD4 SMARCC1 AC145285.3 SEPTIN1 GAD2 UPRT HEG1 DMRTA1 TIGD1 MAP2K3 HECTD2 USP27X POLA2 MUS81 SCMH1-DT ARMCX6
TENT4A AC074212.1 PHF1 NRSN2 DNAI1 CNOT4 MTF1 LDHC TMEM161B-DT FBXW7 SLC11A2 FAM86EP AC019131.1 ENSG00000254929 CSK EIF3J FAM86B1 AP3S2 MAST1 SIRT6 AC010997.3 EPAS1 RILPL1 NUDT4 MSMO1
OGFOD2 RNF10 CACNA1A DIS3L2 KNL1 ENSG00000273432 ANKRD11 MIR4754 CFAP43 METRNL TPP1 SIRT1 ENSG00000258457 UBE2V1 FAM187A SGCB USP21 RSBN1 ZC2HC1C HERPUD1 FLAD1 DLGAP3 ENSG00000111671 DDX59-AS1 HNRNPUL2-BSCL2
PHYKPL MAP3K5 SKAP1 FBXW8 JUN DBIL5P FBXO11 AC137590.2 PCGF5 NBN CCDC74B UBA2 BBS2 HSPE1-MOB4 PIK3R5-DT EPN3 MYG1 LYSET EPHB4 ARMH1 CFAP69 C1orf105 GDF15 KMT5B PRR14
ENSG00000257252 CACNB2 PDS5B EEIG1 USP32 SVBP PPP2R2A NELFB TSHZ2 SPOCD1 STRA6 ENSG00000258101 EP300 EMC6 ZNF433-AS1 SMG7-AS1 SOX9 KBTBD8 FLT4 NAPA RABGGTA ALYREF UBXN11 AVPI1 VAT1
ENSG00000186854 MRPL22 LINC00937 DEXI SBNO2 PHIP ALKBH6 SNCAIP SLC2A1 SERP1 SLF2 RIC8B SPAG5 CAND1 MLLT1 DMXL2 EXPH5 FGD4 AGO4 ORAI3 MICALL1 RHOQ KCNT1 LOC124904039 KCTD10
ZFR ZNF490 HSPB6 UBE2J2 TOB2 COQ7 EPCAM CASTOR1 PIGZ ARHGAP22 SMIM12 PPP2R5A TCTN1 ENSG00000167774 FBXL3 C2orf76 AC007881.3 ENSG00000140650 TMEM39B PGRMC1 RER1 RHOBTB3 ING5 STAT1 ZKSCAN5
HPS3 RASL10A SNX6 LINC01342 SEMA3A PSMC3IP HDGFL2 DNM1 CREB1 AL359182.1 SOCS4 ATXN1L TCAF1 ZNF7 ZNF470-DT SMIM2-AS1 EXOSC8 CPE MT-TC STPG1 STK32B MIEF2 SH3KBP1 ENSG00000260519 PKP2
SMO RAB7A ALG13 ARC LOC105369885 AC005606.2 EEF1A1 SRA1 ENSG00000253553 ENSG00000233483 TXNDC11 RNF31 SHBG ENSG00000264148 SLC16A4 MIR4521 NUCKS1 UBR5 WDR26 OCIAD1 ENSG00000258677 SPHK1 RASGRP1 PPP1R9A EN2-DT
DNAJC21 ENSG00000272524 F8 RAD51AP2 ENSG00000248925 SYCP2 LNCATV EN1 KIAA1586 FOXC1 ENSG00000256861 AP000911.1 PHKB FN1 MT1X IQSEC1 LTK DTWD1 USP20 CCDC88C-DT ENSG00000236658 RPIA GAS5 ENSG00000257921 ZNF140
ASPSCR1 ATXN2 NUP133 TRIB1 ATG4B DPYSL3 AMD1 MLF2 GOLM2 AGPAT4 ASS1 ENSG00000255234 PNPLA7 ENSG00000255966 UBE2M USP3-AS1 TLCD4 RFX2 ZNF780A MAP3K8 ATP6V1G2-DDX39B SSX2IP DNAAF8 PLEKHH3 AC084125.1
EZH2 FAM76B ENSG00000234789 IL6ST-DT SPTBN1 ENSG00000245281 DAB2 ILRUN CFAP53 SSR4P1 ZNF529 ATP5MC1 TEP1 B4GAT1 LINS1 LINC01270 EHMT1 CDK2 LINC01411 NSMCE4A TJAP1 TBC1D19 ANKRD10 SLC7A8 ZNRD2
ARHGAP24 SOCS6 STEAP2-AS1 DBNL SLC1A5 PPP2CA UBE2B CFAP161 ENSG00000278822 RN7SL525P AC009961.1 ARMH4 DDI2 PCMTD2 ZCCHC2 LOC100288637 PTPN1 ZC3H15 ARL3 GABPB2 LOC100996437 FBXL9P WDR87 HECTD4 LHFPL2
SCML1 ASH2L ENSG00000273269 SBF2-AS1 ZFYVE9 BARHL1 HMG20A SELENOW NR2F1 KLHDC9 SDHAP3 WDR5 PHC1 SF3B5 MOB1B TONSL PITRM1 P3H1 COP1 DYRK1B RANBP9 CCPG1 CALCOCO2 RAB3D BAG2
PPP6R2 RRAS KBTBD2 C1orf220 ETV1 WDTC1 PLA2G15 LOC124905134 ZBTB41 ZNF335 ZEB1 UBAC2-AS1 ODC1 METTL21A AC090115.1 ELL MEF2C ENSG00000253720 GRAMD1B LOC101929536 AIG1 DHX40 RBM26-AS1 FBXO28 AC008738.1
ARRDC3-AS1 PLEKHM1 ENSG00000237298 NOSIP STXBP1 MIR27A SH3RF1 FBXO31 CBX3 EPB41L3 COL4A2 SFI1 ZNF233 EIF4G3 CEP70 ENSG00000120709 IER5L ESRRA NR1D2 ENSG00000249740 CD58 HDAC9 ELP5 ZNF324B BET1
NPAS3 GPM6B AC026691.1 TRIM24 TARS1 ENSG00000180385 AC093702.1 CHPF AKAP7 CORO1B TMEM108 AC120024.1 ACAP3 CCBE1 FUNDC1 PTPRS CHKA TIMM17A RNPS1 RAD54L POLE POLD3 PSD2-AS1 DCAF7 GCFC2
ENSG00000169093 TENM4 ZKSCAN2-DT CADM4 MOSMO ZNF652 DAP LRRC1 SEC62 MIR3181 ENSG00000263370 MTFP1 NIBAN1 TRDMT1 PBX3 ZNF821 MYL5 EXOC6B USP12 IL11RA FAM234A ILF3 ZNF607 PALM2AKAP2 EOLA1-DT
SDF4 TRAPPC9 FLVCR1 ARHGEF18 FNDC3B TWF2-DT PRKN POP4 TNFRSF19 PEX6 ENSG00000232504 MYH10 NDUFC1 SARAF MILIP CBX4 FANCE ENSG00000260565 POLR2G AP001437.1 PDLIM7 OSGEPL1 ENTPD8 FAM86FP COX6CP7
ARAP2 RNF220 LTV1 NSD2 YWHAG AL117332.1 ADD3-AS1 SND1 NUDT2 ZNF782 NMB TTC14 JADE1 ZNF248 ENSG00000265401 FKBP2 HOXA9 SH3RF2 NBPF1 HS3ST3A1 WDR86 MCF2L LINC03015 ANKRD16 PDXK
SFT2D1 MAN1A1 APOLD1 TNNT1 SMAD3 CCDC88C FTCD SLC7A1 ITFG2-AS1 FAM86KP TRIP12 UBE3B ZNF324 TTF2 CGGBP1 GUCY1A2 GPR137 UBALD2 ACSS3 ST3GAL4 ENSG00000277511 ENSG00000244300 AC083880.1 RFFL LIF
LINC01409 BCL2L2 ENSG00000272273 AC092675.2 SNAP91 NTHL1 UBE2A NBPF12 C1GALT1 ENSG00000267299 THAP3 WEE1 MBD5 ZNF606-AS1 FAM86MP ATP5PD PDE5A ENSG00000279886 CCDC32 SOBP RBMS2 CELF6 ANKRD12 DPYSL2 IDNK
SNAP29 ATAT1 SDE2 TNRC6B NOP56 PIP4K2B DCAF6 AC027644.3 GTF3C5 TFB1M SHOC2 OSBPL10 MX1 EGLN3 SLC12A4 PPP5D1P CFAP61 SZRD1 PPP3R1 FUS INO80E AC008686.1 ENSG00000279799 DEPDC1B FAM24B
DGLUCY PITPNC1 ASAP3 ENSG00000259115 MSH5 PPP2R1A ZBED11 NACAD DENND6A-DT ENSG00000274269 TUSC1 PRKCZ SLC35D4 ATN1 FNIP1 CAB39L PLPP1 ZFP36L2 TTC28 C22orf46P HOXB6 MAZ SLC38A12 ENSG00000267778 MEIS2
SRF RBMXL1 ENSG00000224680 SEPTIN7P13 ATG5 LINC02593 GPC6 WDR86-AS1 RAB33B MAST2 CACNB3 ENSG00000251508 DNMT3A IGF2BP2 PLEKHA8P1 HERC6 CLP1 CCDC92B MIEN1 PLCL2 PPP1R26 AL359711.2 QPRT VMA21 GATC
BTBD2 PHKA2 PKM FADS3 DNPEP ENSG00000254779 PROCR ABI2 TOMM6 MTF2 SLCO4A1 LIPT2-AS1 LOC105369167 DNAJC25 MYL6B WSB2 REEP6 HK2 IPO11 MED19 ZNF833P MDH1 SLC38A2 RBPMS-AS1 SOS1
AMZ2P1 RGS5 CNEP1R1 TFAP4 ENSG00000272741 AC239799.1 S100PBP AC008060.2 TTC34 TGS1 ENSG00000259522 ACHE MTRES1 MINK1 MIR4515 SDHAF4 GPR146 ARL2 CCDC102B AP003119.3 UCP2 ZNF549 ELK3 PAM HELLS
TCEA2 ZNF628 INO80B TMBIM4 SCRN3 GATA6 LINC00957 DDX3X PGRMC2 NKAIN4 LINC02901 SPINDOC CCDC107 AL592494.2 SPRYD7 RAB5B CHST11 MIR5087 EFEMP2 MRPS35 BCL10 ADAMTS3 PRRG2 URM1 HARBI1
IQCC PNISR ENSG00000261423 N4BP2L1 CALR3 SPATA12 LOC105371899 THSD7A NCR3LG1 TMEM167B-DT IRX5 FKRP PRR3 ABHD14A ENSG00000273677 CETN3 RNPEP IRF1 RPS16 ZNF570 RICTOR AKAP17A CNPPD1 HGS ARHGEF28
WDR11 BCL2L13 RNF157 SPRING1 TMEM79 FBF1 CDC14B VIM-AS1 AC106028.2 ALAD WNT7A SRRM2 CAMK1D COMMD3 TWIST2 SPATA24 MLX LOC105369728 TBCEL ZCRB1 NFATC1 SYS1-DBNDD2 PAIP2 IL6R ENSG00000255054
